Organism: Homo sapiens
Source: miEAA, KEGG mature (part 1 of 2)

microRNAs (1992):
hsa-let-7a-2-3p, hsa-let-7a-3p, hsa-let-7a-5p, hsa-let-7b-3p, hsa-let-7b-5p, hsa-let-7c-3p, hsa-let-7c-5p, hsa-let-7d-5p, hsa-let-7e-5p, hsa-let-7f-1-3p, hsa-let-7f-2-3p, hsa-let-7f-5p, hsa-let-7g-3p, hsa-let-7g-5p, hsa-let-7i-5p, hsa-miR-1-3p, hsa-miR-1-5p, hsa-miR-100-3p, hsa-miR-100-5p, hsa-miR-101-3p, hsa-miR-101-5p, hsa-miR-103a-2-5p, hsa-miR-103a-3p, hsa-miR-103b, hsa-miR-105-5p,
hsa-miR-106a-3p, hsa-miR-106a-5p, hsa-miR-106b-5p, hsa-miR-107, hsa-miR-10a-3p, hsa-miR-10a-5p, hsa-miR-10b-3p, hsa-miR-10b-5p, hsa-miR-1178-3p, hsa-miR-1178-5p, hsa-miR-1179, hsa-miR-1180-5p, hsa-miR-1182, hsa-miR-1183, hsa-miR-1185-1-3p, hsa-miR-1185-2-3p, hsa-miR-1185-5p, hsa-miR-1193, hsa-miR-1197, hsa-miR-1199-3p, hsa-miR-1199-5p, hsa-miR-1200, hsa-miR-1202, hsa-miR-1204, hsa-miR-1205,
hsa-miR-1206, hsa-miR-1207-3p, hsa-miR-1207-5p, hsa-miR-1208, hsa-miR-122-3p, hsa-miR-122-5p, hsa-miR-1224-3p, hsa-miR-1225-3p, hsa-miR-1225-5p, hsa-miR-1226-3p, hsa-miR-1227-3p, hsa-miR-1227-5p, hsa-miR-1228-3p, hsa-miR-1229-3p, hsa-miR-1229-5p, hsa-miR-122b-3p, hsa-miR-122b-5p, hsa-miR-1233-3p, hsa-miR-1233-5p, hsa-miR-1234-3p, hsa-miR-1236-3p, hsa-miR-1237-3p, hsa-miR-1237-5p, hsa-miR-1238-3p, hsa-miR-124-3p,
hsa-miR-124-5p, hsa-miR-1243, hsa-miR-1244, hsa-miR-1245a, hsa-miR-1245b-3p, hsa-miR-1245b-5p, hsa-miR-1246, hsa-miR-1247-3p, hsa-miR-1248, hsa-miR-1249-3p, hsa-miR-1249-5p, hsa-miR-1250-3p, hsa-miR-1251-5p, hsa-miR-1252-3p, hsa-miR-1252-5p, hsa-miR-1253, hsa-miR-1255a, hsa-miR-1255b-2-3p, hsa-miR-1255b-5p, hsa-miR-1256, hsa-miR-1257, hsa-miR-125a-3p, hsa-miR-125a-5p, hsa-miR-125b-1-3p, hsa-miR-125b-2-3p,
hsa-miR-125b-5p, hsa-miR-126-3p, hsa-miR-126-5p, hsa-miR-1260a, hsa-miR-1260b, hsa-miR-1261, hsa-miR-1262, hsa-miR-1264, hsa-miR-1265, hsa-miR-1266-5p, hsa-miR-1267, hsa-miR-1268a, hsa-miR-1268b, hsa-miR-127-5p, hsa-miR-1270, hsa-miR-1271-5p, hsa-miR-1272, hsa-miR-1273h-3p, hsa-miR-1273h-5p, hsa-miR-1275, hsa-miR-1276, hsa-miR-1277-5p, hsa-miR-1279, hsa-miR-128-1-5p, hsa-miR-128-2-5p,
hsa-miR-128-3p, hsa-miR-1281, hsa-miR-1283, hsa-miR-1284, hsa-miR-1285-3p, hsa-miR-1285-5p, hsa-miR-1286, hsa-miR-1287-3p, hsa-miR-1287-5p, hsa-miR-1288-5p, hsa-miR-1289, hsa-miR-129-1-3p, hsa-miR-129-2-3p, hsa-miR-129-5p, hsa-miR-1290, hsa-miR-1292-3p, hsa-miR-1293, hsa-miR-1294, hsa-miR-1295b-3p, hsa-miR-1295b-5p, hsa-miR-1296-3p, hsa-miR-1296-5p, hsa-miR-1298-5p, hsa-miR-1301-3p, hsa-miR-1301-5p,
hsa-miR-1303, hsa-miR-1304-3p, hsa-miR-1304-5p, hsa-miR-1305, hsa-miR-1307-3p, hsa-miR-130a-3p, hsa-miR-130b-3p, hsa-miR-130b-5p, hsa-miR-132-3p, hsa-miR-1321, hsa-miR-1324, hsa-miR-133a-3p, hsa-miR-133a-5p, hsa-miR-133b, hsa-miR-134-5p, hsa-miR-1343-3p, hsa-miR-1343-5p, hsa-miR-135a-3p, hsa-miR-135a-5p, hsa-miR-136-3p, hsa-miR-136-5p, hsa-miR-137-3p, hsa-miR-138-1-3p, hsa-miR-138-2-3p, hsa-miR-138-5p,
hsa-miR-139-3p, hsa-miR-139-5p, hsa-miR-140-3p, hsa-miR-140-5p, hsa-miR-141-3p, hsa-miR-141-5p, hsa-miR-142-3p, hsa-miR-142-5p, hsa-miR-143-3p, hsa-miR-143-5p, hsa-miR-144-3p, hsa-miR-144-5p, hsa-miR-145-3p, hsa-miR-145-5p, hsa-miR-1468-3p, hsa-miR-146a-5p, hsa-miR-146b-3p, hsa-miR-146b-5p, hsa-miR-1470, hsa-miR-147a, hsa-miR-148a-3p, hsa-miR-148a-5p, hsa-miR-148b-3p, hsa-miR-149-3p, hsa-miR-149-5p,
hsa-miR-150-3p, hsa-miR-150-5p, hsa-miR-151a-3p, hsa-miR-151a-5p, hsa-miR-151b, hsa-miR-152-3p, hsa-miR-152-5p, hsa-miR-153-5p, hsa-miR-1537-5p, hsa-miR-1539, hsa-miR-154-3p, hsa-miR-154-5p, hsa-miR-155-3p, hsa-miR-155-5p, hsa-miR-1587, hsa-miR-15a-3p, hsa-miR-15a-5p, hsa-miR-15b-3p, hsa-miR-15b-5p, hsa-miR-16-1-3p, hsa-miR-16-5p, hsa-miR-17-3p, hsa-miR-17-5p, hsa-miR-181a-5p, hsa-miR-181b-2-3p,
hsa-miR-181b-3p, hsa-miR-181b-5p, hsa-miR-181c-3p, hsa-miR-181c-5p, hsa-miR-181d-5p, hsa-miR-182-5p, hsa-miR-1825, hsa-miR-1827, hsa-miR-183-3p, hsa-miR-183-5p, hsa-miR-184, hsa-miR-185-3p, hsa-miR-185-5p, hsa-miR-186-3p, hsa-miR-186-5p, hsa-miR-187-5p, hsa-miR-188-3p, hsa-miR-188-5p, hsa-miR-18a-3p, hsa-miR-18a-5p, hsa-miR-18b-3p, hsa-miR-18b-5p, hsa-miR-1908-3p, hsa-miR-1908-5p, hsa-miR-1909-3p,
hsa-miR-190a-3p, hsa-miR-190a-5p, hsa-miR-190b-5p, hsa-miR-1910-3p, hsa-miR-1910-5p, hsa-miR-1911-5p, hsa-miR-1912-3p, hsa-miR-1913, hsa-miR-1914-3p, hsa-miR-1914-5p, hsa-miR-1915-3p, hsa-miR-1915-5p, hsa-miR-192-3p, hsa-miR-192-5p, hsa-miR-193a-3p, hsa-miR-193a-5p, hsa-miR-193b-3p, hsa-miR-193b-5p, hsa-miR-194-3p, hsa-miR-194-5p, hsa-miR-195-3p, hsa-miR-195-5p, hsa-miR-196a-3p, hsa-miR-196a-5p, hsa-miR-196b-3p,
hsa-miR-196b-5p, hsa-miR-197-3p, hsa-miR-197-5p, hsa-miR-1972, hsa-miR-1976, hsa-miR-198, hsa-miR-199a-3p, hsa-miR-199a-5p, hsa-miR-199b-3p, hsa-miR-199b-5p, hsa-miR-19a-3p, hsa-miR-19a-5p, hsa-miR-19b-1-5p, hsa-miR-19b-2-5p, hsa-miR-19b-3p, hsa-miR-200a-3p, hsa-miR-200a-5p, hsa-miR-200b-3p, hsa-miR-200b-5p, hsa-miR-200c-3p, hsa-miR-202-3p, hsa-miR-202-5p, hsa-miR-203a-3p, hsa-miR-203a-5p, hsa-miR-203b-3p,
hsa-miR-203b-5p, hsa-miR-204-3p, hsa-miR-204-5p, hsa-miR-205-3p, hsa-miR-205-5p, hsa-miR-2052, hsa-miR-2054, hsa-miR-206, hsa-miR-208a-3p, hsa-miR-208a-5p, hsa-miR-208b-3p, hsa-miR-208b-5p, hsa-miR-20a-3p, hsa-miR-20a-5p, hsa-miR-20b-3p, hsa-miR-20b-5p, hsa-miR-21-3p, hsa-miR-21-5p, hsa-miR-210-3p, hsa-miR-211-3p, hsa-miR-211-5p, hsa-miR-2110, hsa-miR-2113, hsa-miR-2114-5p, hsa-miR-2115-3p,
hsa-miR-2115-5p, hsa-miR-2116-3p, hsa-miR-2117, hsa-miR-212-3p, hsa-miR-214-3p, hsa-miR-214-5p, hsa-miR-215-3p, hsa-miR-215-5p, hsa-miR-216a-3p, hsa-miR-216a-5p, hsa-miR-216b-3p, hsa-miR-216b-5p, hsa-miR-217-5p, hsa-miR-218-1-3p, hsa-miR-218-2-3p, hsa-miR-218-5p, hsa-miR-219a-2-3p, hsa-miR-219a-5p, hsa-miR-219b-3p, hsa-miR-22-3p, hsa-miR-221-3p, hsa-miR-221-5p, hsa-miR-222-3p, hsa-miR-222-5p, hsa-miR-223-3p,
hsa-miR-223-5p, hsa-miR-224-3p, hsa-miR-224-5p, hsa-miR-2276-3p, hsa-miR-2276-5p, hsa-miR-2277-3p, hsa-miR-2278, hsa-miR-2355-3p, hsa-miR-2355-5p, hsa-miR-2392, hsa-miR-23a-3p, hsa-miR-23a-5p, hsa-miR-23b-3p, hsa-miR-23b-5p, hsa-miR-24-3p, hsa-miR-2467-3p, hsa-miR-2467-5p, hsa-miR-25-3p, hsa-miR-25-5p, hsa-miR-2681-5p, hsa-miR-2682-5p, hsa-miR-26a-1-3p, hsa-miR-26a-5p, hsa-miR-26b-3p, hsa-miR-26b-5p,
hsa-miR-27a-3p, hsa-miR-27a-5p, hsa-miR-27b-3p, hsa-miR-28-3p, hsa-miR-28-5p, hsa-miR-2861, hsa-miR-2909, hsa-miR-296-3p, hsa-miR-296-5p, hsa-miR-297, hsa-miR-298, hsa-miR-299-3p, hsa-miR-299-5p, hsa-miR-29a-3p, hsa-miR-29a-5p, hsa-miR-29b-1-5p, hsa-miR-29b-2-5p, hsa-miR-29b-3p, hsa-miR-29c-3p, hsa-miR-29c-5p, hsa-miR-300, hsa-miR-301a-3p, hsa-miR-301b-3p, hsa-miR-302a-3p, hsa-miR-302a-5p,
hsa-miR-302b-3p, hsa-miR-302b-5p, hsa-miR-302c-3p, hsa-miR-302c-5p, hsa-miR-302d-3p, hsa-miR-302d-5p, hsa-miR-302e, hsa-miR-302f, hsa-miR-3064-3p, hsa-miR-3065-3p, hsa-miR-3065-5p, hsa-miR-3074-3p, hsa-miR-3074-5p, hsa-miR-30a-3p, hsa-miR-30a-5p, hsa-miR-30b-3p, hsa-miR-30b-5p, hsa-miR-30c-1-3p, hsa-miR-30c-2-3p, hsa-miR-30c-5p, hsa-miR-30d-3p, hsa-miR-30d-5p, hsa-miR-30e-3p, hsa-miR-30e-5p, hsa-miR-31-3p,
hsa-miR-31-5p, hsa-miR-3115, hsa-miR-3117-3p, hsa-miR-3119, hsa-miR-3120-3p, hsa-miR-3120-5p, hsa-miR-3121-3p, hsa-miR-3121-5p, hsa-miR-3122, hsa-miR-3123, hsa-miR-3124-3p, hsa-miR-3125, hsa-miR-3126-5p, hsa-miR-3127-3p, hsa-miR-3129-5p, hsa-miR-3130-5p, hsa-miR-3131, hsa-miR-3132, hsa-miR-3133, hsa-miR-3134, hsa-miR-3135a, hsa-miR-3135b, hsa-miR-3136-3p, hsa-miR-3136-5p, hsa-miR-3137,
hsa-miR-3138, hsa-miR-3140-3p, hsa-miR-3142, hsa-miR-3143, hsa-miR-3148, hsa-miR-3149, hsa-miR-3150a-3p, hsa-miR-3150a-5p, hsa-miR-3150b-3p, hsa-miR-3150b-5p, hsa-miR-3151-3p, hsa-miR-3151-5p, hsa-miR-3152-3p, hsa-miR-3152-5p, hsa-miR-3153, hsa-miR-3154, hsa-miR-3155a, hsa-miR-3155b, hsa-miR-3156-3p, hsa-miR-3156-5p, hsa-miR-3157-3p, hsa-miR-3157-5p, hsa-miR-3158-5p, hsa-miR-3160-3p, hsa-miR-3160-5p,
hsa-miR-3161, hsa-miR-3162-3p, hsa-miR-3162-5p, hsa-miR-3163, hsa-miR-3164, hsa-miR-3165, hsa-miR-3166, hsa-miR-3167, hsa-miR-3169, hsa-miR-3170, hsa-miR-3173-3p, hsa-miR-3173-5p, hsa-miR-3175, hsa-miR-3177-5p, hsa-miR-3179, hsa-miR-3180-5p, hsa-miR-3183, hsa-miR-3184-3p, hsa-miR-3184-5p, hsa-miR-3185, hsa-miR-3187-3p, hsa-miR-3187-5p, hsa-miR-3188, hsa-miR-3189-5p, hsa-miR-3190-3p,
hsa-miR-3190-5p, hsa-miR-3191-5p, hsa-miR-3192-3p, hsa-miR-3192-5p, hsa-miR-3193, hsa-miR-3194-3p, hsa-miR-3194-5p, hsa-miR-3197, hsa-miR-32-5p, hsa-miR-3200-3p, hsa-miR-3200-5p, hsa-miR-3202, hsa-miR-320a-3p, hsa-miR-320b, hsa-miR-320c, hsa-miR-320d, hsa-miR-324-3p, hsa-miR-324-5p, hsa-miR-326, hsa-miR-328-3p, hsa-miR-329-3p, hsa-miR-329-5p, hsa-miR-330-3p, hsa-miR-330-5p, hsa-miR-331-3p,
hsa-miR-331-5p, hsa-miR-335-3p, hsa-miR-335-5p, hsa-miR-337-3p, hsa-miR-338-3p, hsa-miR-338-5p, hsa-miR-339-3p, hsa-miR-339-5p, hsa-miR-33a-3p, hsa-miR-33a-5p, hsa-miR-33b-3p, hsa-miR-33b-5p, hsa-miR-340-3p, hsa-miR-340-5p, hsa-miR-342-3p, hsa-miR-342-5p, hsa-miR-345-3p, hsa-miR-345-5p, hsa-miR-346, hsa-miR-34a-3p, hsa-miR-34a-5p, hsa-miR-34b-3p, hsa-miR-34b-5p, hsa-miR-34c-3p, hsa-miR-34c-5p,
hsa-miR-3529-3p, hsa-miR-3605-5p, hsa-miR-3606-3p, hsa-miR-3609, hsa-miR-361-3p, hsa-miR-361-5p, hsa-miR-3611, hsa-miR-3612, hsa-miR-3613-3p, hsa-miR-3614-3p, hsa-miR-3614-5p, hsa-miR-3615, hsa-miR-3616-3p, hsa-miR-3616-5p, hsa-miR-3617-3p, hsa-miR-3617-5p, hsa-miR-3619-3p, hsa-miR-3619-5p, hsa-miR-362-3p, hsa-miR-362-5p, hsa-miR-3620-5p, hsa-miR-3621, hsa-miR-3622a-3p, hsa-miR-3622b-3p, hsa-miR-3622b-5p,
hsa-miR-363-3p, hsa-miR-363-5p, hsa-miR-3646, hsa-miR-3649, hsa-miR-3650, hsa-miR-3652, hsa-miR-3654, hsa-miR-3658, hsa-miR-3659, hsa-miR-365a-3p, hsa-miR-365b-3p, hsa-miR-3660, hsa-miR-3661, hsa-miR-3662, hsa-miR-3663-5p, hsa-miR-3664-3p, hsa-miR-3664-5p, hsa-miR-3665, hsa-miR-3666, hsa-miR-3667-3p, hsa-miR-3667-5p, hsa-miR-367-3p, hsa-miR-367-5p, hsa-miR-3671, hsa-miR-3672,
hsa-miR-3674, hsa-miR-3675-3p, hsa-miR-3675-5p, hsa-miR-3677-3p, hsa-miR-3678-3p, hsa-miR-3678-5p, hsa-miR-3679-3p, hsa-miR-3679-5p, hsa-miR-3680-3p, hsa-miR-3680-5p, hsa-miR-3681-3p, hsa-miR-3682-5p, hsa-miR-3684, hsa-miR-3685, hsa-miR-3686, hsa-miR-3688-3p, hsa-miR-3688-5p, hsa-miR-3689a-3p, hsa-miR-3689b-3p, hsa-miR-3689c, hsa-miR-3689d, hsa-miR-369-3p, hsa-miR-3690, hsa-miR-3691-3p, hsa-miR-3692-3p,
hsa-miR-3692-5p, hsa-miR-370-3p, hsa-miR-3714, hsa-miR-371a-3p, hsa-miR-371a-5p, hsa-miR-371b-3p, hsa-miR-371b-5p, hsa-miR-372-3p, hsa-miR-372-5p, hsa-miR-373-3p, hsa-miR-373-5p, hsa-miR-374a-3p, hsa-miR-374a-5p, hsa-miR-374b-3p, hsa-miR-374b-5p, hsa-miR-374c-5p, hsa-miR-375-3p, hsa-miR-376a-3p, hsa-miR-376b-3p, hsa-miR-376c-3p, hsa-miR-377-3p, hsa-miR-377-5p, hsa-miR-378a-3p, hsa-miR-378a-5p, hsa-miR-378b,
hsa-miR-378c, hsa-miR-378d, hsa-miR-378e, hsa-miR-378f, hsa-miR-378g, hsa-miR-378h, hsa-miR-378i, hsa-miR-379-3p, hsa-miR-380-3p, hsa-miR-380-5p, hsa-miR-381-3p, hsa-miR-381-5p, hsa-miR-382-3p, hsa-miR-382-5p, hsa-miR-383-3p, hsa-miR-383-5p, hsa-miR-384, hsa-miR-3907, hsa-miR-3908, hsa-miR-3910, hsa-miR-3912-5p, hsa-miR-3913-5p, hsa-miR-3914, hsa-miR-3915, hsa-miR-3916,
hsa-miR-3919, hsa-miR-3920, hsa-miR-3921, hsa-miR-3922-5p, hsa-miR-3924, hsa-miR-3925-3p, hsa-miR-3925-5p, hsa-miR-3926, hsa-miR-3927-3p, hsa-miR-3927-5p, hsa-miR-3928-3p, hsa-miR-3929, hsa-miR-3934-3p, hsa-miR-3934-5p, hsa-miR-3935, hsa-miR-3936, hsa-miR-3938, hsa-miR-3940-3p, hsa-miR-3941, hsa-miR-3942-3p, hsa-miR-3942-5p, hsa-miR-3972, hsa-miR-3973, hsa-miR-3974, hsa-miR-3975,
hsa-miR-3976, hsa-miR-3977, hsa-miR-3978, hsa-miR-409-3p, hsa-miR-409-5p, hsa-miR-410-3p, hsa-miR-411-3p, hsa-miR-411-5p, hsa-miR-412-3p, hsa-miR-421, hsa-miR-422a, hsa-miR-423-3p, hsa-miR-423-5p, hsa-miR-424-5p, hsa-miR-425-3p, hsa-miR-425-5p, hsa-miR-4252, hsa-miR-4253, hsa-miR-4254, hsa-miR-4255, hsa-miR-4256, hsa-miR-4257, hsa-miR-4258, hsa-miR-4260, hsa-miR-4261,
hsa-miR-4262, hsa-miR-4263, hsa-miR-4264, hsa-miR-4265, hsa-miR-4267, hsa-miR-4269, hsa-miR-4270, hsa-miR-4271, hsa-miR-4273, hsa-miR-4275, hsa-miR-4276, hsa-miR-4277, hsa-miR-4279, hsa-miR-4280, hsa-miR-4282, hsa-miR-4283, hsa-miR-4284, hsa-miR-4286, hsa-miR-4287, hsa-miR-4288, hsa-miR-4289, hsa-miR-429, hsa-miR-4291, hsa-miR-4292, hsa-miR-4293,
hsa-miR-4294, hsa-miR-4295, hsa-miR-4296, hsa-miR-4297, hsa-miR-4299, hsa-miR-4300, hsa-miR-4301, hsa-miR-4302, hsa-miR-4303, hsa-miR-4304, hsa-miR-4305, hsa-miR-4306, hsa-miR-4307, hsa-miR-4308, hsa-miR-4310, hsa-miR-4311, hsa-miR-4313, hsa-miR-4314, hsa-miR-4316, hsa-miR-4317, hsa-miR-4318, hsa-miR-432-3p, hsa-miR-432-5p, hsa-miR-4320, hsa-miR-4322,
hsa-miR-4324, hsa-miR-4325, hsa-miR-4326, hsa-miR-4328, hsa-miR-433-3p, hsa-miR-433-5p, hsa-miR-4418, hsa-miR-4420, hsa-miR-4421, hsa-miR-4423-3p, hsa-miR-4423-5p, hsa-miR-4424, hsa-miR-4426, hsa-miR-4428, hsa-miR-4429, hsa-miR-4430, hsa-miR-4432, hsa-miR-4433a-3p, hsa-miR-4433a-5p, hsa-miR-4433b-5p, hsa-miR-4434, hsa-miR-4435, hsa-miR-4436a, hsa-miR-4436b-3p, hsa-miR-4437,
hsa-miR-4438, hsa-miR-4439, hsa-miR-4441, hsa-miR-4443, hsa-miR-4446-3p, hsa-miR-4446-5p, hsa-miR-4447, hsa-miR-4448, hsa-miR-4451, hsa-miR-4452, hsa-miR-4453, hsa-miR-4454, hsa-miR-4455, hsa-miR-4456, hsa-miR-4457, hsa-miR-4458, hsa-miR-4467, hsa-miR-4468, hsa-miR-4469, hsa-miR-4470, hsa-miR-4471, hsa-miR-4472, hsa-miR-4473, hsa-miR-4474-3p, hsa-miR-4474-5p,
hsa-miR-4476, hsa-miR-4477a, hsa-miR-4477b, hsa-miR-4478, hsa-miR-448, hsa-miR-4480, hsa-miR-4481, hsa-miR-4482-5p, hsa-miR-4483, hsa-miR-4484, hsa-miR-4485-5p, hsa-miR-4486, hsa-miR-4487, hsa-miR-4488, hsa-miR-4489, hsa-miR-4490, hsa-miR-4491, hsa-miR-4492, hsa-miR-4493, hsa-miR-4495, hsa-miR-4496, hsa-miR-4497, hsa-miR-4498, hsa-miR-449a, hsa-miR-449b-3p,
hsa-miR-449b-5p, hsa-miR-449c-5p, hsa-miR-4500, hsa-miR-4504, hsa-miR-4505, hsa-miR-4506, hsa-miR-4508, hsa-miR-4509, hsa-miR-450a-1-3p, hsa-miR-450a-2-3p, hsa-miR-450b-5p, hsa-miR-4510, hsa-miR-4511, hsa-miR-4513, hsa-miR-4514, hsa-miR-4516, hsa-miR-4517, hsa-miR-4518, hsa-miR-4519, hsa-miR-451a, hsa-miR-451b, hsa-miR-452-3p, hsa-miR-452-5p, hsa-miR-4520-2-3p, hsa-miR-4520-3p,
hsa-miR-4521, hsa-miR-4522, hsa-miR-4524a-3p, hsa-miR-4524a-5p, hsa-miR-4524b-3p, hsa-miR-4524b-5p, hsa-miR-4525, hsa-miR-4526, hsa-miR-4527, hsa-miR-4529-3p, hsa-miR-4529-5p, hsa-miR-4530, hsa-miR-4531, hsa-miR-4533, hsa-miR-4534, hsa-miR-4535, hsa-miR-4536-5p, hsa-miR-4537, hsa-miR-4538, hsa-miR-4539, hsa-miR-454-3p, hsa-miR-454-5p, hsa-miR-4540, hsa-miR-455-3p, hsa-miR-455-5p,
hsa-miR-4632-3p, hsa-miR-4632-5p, hsa-miR-4635, hsa-miR-4638-3p, hsa-miR-4638-5p, hsa-miR-4639-3p, hsa-miR-4639-5p, hsa-miR-4640-5p, hsa-miR-4641, hsa-miR-4643, hsa-miR-4644, hsa-miR-4645-3p, hsa-miR-4645-5p, hsa-miR-4646-3p, hsa-miR-4646-5p, hsa-miR-4647, hsa-miR-4648, hsa-miR-4649-3p, hsa-miR-4649-5p, hsa-miR-4650-5p, hsa-miR-4651, hsa-miR-4652-3p, hsa-miR-4653-3p, hsa-miR-4653-5p, hsa-miR-4654,
hsa-miR-4655-5p, hsa-miR-4656, hsa-miR-4657, hsa-miR-4659a-3p, hsa-miR-4659b-3p, hsa-miR-466, hsa-miR-4660, hsa-miR-4661-5p, hsa-miR-4662a-3p, hsa-miR-4662a-5p, hsa-miR-4662b, hsa-miR-4663, hsa-miR-4664-5p, hsa-miR-4665-5p, hsa-miR-4666a-3p, hsa-miR-4666b, hsa-miR-4667-3p, hsa-miR-4667-5p, hsa-miR-4668-5p, hsa-miR-4670-3p, hsa-miR-4671-3p, hsa-miR-4672, hsa-miR-4673, hsa-miR-4675, hsa-miR-4676-5p,
hsa-miR-4677-3p, hsa-miR-4678, hsa-miR-4679, hsa-miR-4680-3p, hsa-miR-4681, hsa-miR-4682, hsa-miR-4683, hsa-miR-4684-5p, hsa-miR-4685-3p, hsa-miR-4685-5p, hsa-miR-4686, hsa-miR-4687-3p, hsa-miR-4687-5p, hsa-miR-4688, hsa-miR-4689, hsa-miR-4690-3p, hsa-miR-4691-3p, hsa-miR-4691-5p, hsa-miR-4692, hsa-miR-4693-3p, hsa-miR-4695-3p, hsa-miR-4695-5p, hsa-miR-4696, hsa-miR-4697-3p, hsa-miR-4697-5p,
hsa-miR-4698, hsa-miR-4699-3p, hsa-miR-4699-5p, hsa-miR-4700-3p, hsa-miR-4700-5p, hsa-miR-4701-3p, hsa-miR-4701-5p, hsa-miR-4703-3p, hsa-miR-4703-5p, hsa-miR-4704-3p, hsa-miR-4705, hsa-miR-4706, hsa-miR-4707-3p, hsa-miR-4707-5p, hsa-miR-4708-5p, hsa-miR-4709-3p, hsa-miR-4709-5p, hsa-miR-4710, hsa-miR-4711-3p, hsa-miR-4711-5p, hsa-miR-4712-3p, hsa-miR-4713-5p, hsa-miR-4714-5p, hsa-miR-4716-3p, hsa-miR-4716-5p,
hsa-miR-4717-3p, hsa-miR-4718, hsa-miR-4719, hsa-miR-4720-3p, hsa-miR-4720-5p, hsa-miR-4721, hsa-miR-4722-3p, hsa-miR-4722-5p, hsa-miR-4723-3p, hsa-miR-4723-5p, hsa-miR-4724-5p, hsa-miR-4725-3p, hsa-miR-4725-5p, hsa-miR-4726-3p, hsa-miR-4726-5p, hsa-miR-4727-5p, hsa-miR-4728-3p, hsa-miR-4728-5p, hsa-miR-4729, hsa-miR-4731-3p, hsa-miR-4731-5p, hsa-miR-4732-3p, hsa-miR-4732-5p, hsa-miR-4733-3p, hsa-miR-4733-5p

microRNA set: Ras signaling pathway
